Cell type: Granulocyte, Ovary
Species: Homo sapiens
Database: CellMarker 2.0
Cell Ontology: CL:0000094
Papers: Single-cell reconstruction of follicular remodeling in the human adult ovary. Nature communications 2019 (PMID 31320652)
Tissue: Ovary
Condition: normal

Marker genes (4):
- AMH (anti-Mullerian hormone): experiment (PMID 31320652)
- SERPINE2 (serpin family E member 2): experiment (PMID 31320652)
- HSD17B1 (hydroxysteroid 17-beta dehydrogenase 1): experiment (PMID 31320652)
- GSTA1 (glutathione S-transferase alpha 1): experiment (PMID 31320652)
